Organism: Homo sapiens
Source: ChEA3 tissue library, muscle
Content: genes co-expressed with the factor in samples of this tissue

Co-expressed genes (300):
POU2F1, ZNF292, ATAD2B, MED13L, BRAF, ARID2, PHIP, AGO3, BAZ2B, MKLN1, MDM4, TET2, UBN2, SETD2, LCOR, ATF7IP, PHC3, USP34, INO80D, MBD5, KMT2C, LRIG2, NHLRC2, DICER1, BRWD1,
KMT2A, EMSY, ZBTB37, BPTF, ZBTB10, GPATCH2L, HMBOX1, MARCHF6, ALMS1, KMT2E, NIPBL, PTBP2, TUT4, HELZ, NAA25, NR2C2, ARID1B, SCAI, RALGAPA1, CHD9, HOOK3, CPLANE1, ARIH1, SCAF11, TNKS,
MON2, RFX7, UBR5, NKTR, SSBP2, KAT6A, SENP7, FAM135A, KANSL1L, FBXL20, HECTD4, NF1, PDS5B, RC3H1, TNRC6B, VPS13B, SHPRH, KANSL1, ZNF814, ELF2, VPS54, NFAT5, EPC1, ASH1L, PIAS2,
SMAD2, RP11-1023L17.1, CHD7, LRCH3, HYCC2, ANKRD12, NAIP, GARNL3, MPV17L, RP11-453N18.1, SMG1P1, ATXN7, ZNF264, SENP6, MAPKAPK5, SMG1, CHD2, NCOR1, MYO9A, SYNRG, LIFR, ELMO1, CEP95, ZNF652, NAA16,
RP11-9J18.1, ARHGAP5, BLTP1, NBEA, SMAD4, ZDBF2, ZNF451, CARF, ANKRD36, AC092881.1, RP11-437B10.1, MED13, N4BP2L2, MRTFB, BRWD3, ZNF233, DMTF1, MED28, AKAP9, HACE1, DMXL1, CNOT6L, HIPK3, ANKRD17, ANKHD1,
RICTOR, MAP3K2, ICE2, ANKRD36B, ZBTB20, RSBN1, ZNF587, LCORL, KIAA0825, LHFPL5, TAS2R30, ARHGAP28, ZNF529, USP37, ZNF236, LATS1, POC1B, ZNF280D, LNPEP, PHF3, PIKFYVE, ZNF782, RIF1, GARRE1, ZNF207,
RP11-33B1.1, BIRC6, MGA, PIK3C3, VPS13C, ANO6, SPICE1, ATG2B, ZNF507, SP1, AP3B2, USP49, RP11-15J10.8, ZDHHC21, ZNF780B, AC000367.1, RAPGEF6, RP11-157K17.5, ELK4, DENND4C, NPIPB4, ZNF445, BRD10, ACVR2B, WDR7,
LRP6, SYNE1, PAPOLG, WDFY3, PCNX1, QSER1, TIGD1, ARFGEF1, MLANA, RP11-274B21.1, ZNF460, FMO5, MBTD1, LINS1, ZNF154, ANKRD44, ZFP14, RTTN, CENPC, SECISBP2, SMG1P3, ZNF141, ZBTB25, ZNF407, CBFA2T2,
RBM12B, ANGEL2, LRBA, GDAP2, LRRTM2, USP45, MAK, ZMAT1, RP11-454F8.2, RORA, LIG3, CRYBG3, DYRK1A, DENND4A, TRDMT1, ZFYVE16, ZMYM2, MLLT10, ABRAXAS1, PCDHGA8, MRPL42, CEP350, ATRX, TPRXL, DNHD1,
ZNF124, RP11-484L7.2, NFIA, ZBED6, DOP1A, EPB41L5, MYSM1, ZNF606, DMD, SYNE2, SPG11, ZNF431, BDP1, PCCA, SNX29P2, BMS1P1, SCAF8, TCF4, FANCC, PLEKHA1, TTBK2, TAF1, CFLAR, PCDHGB8P, MARCHF1,
SNX27, RLF, ZNF644, PCF11, GOLGA2P5, ADGB, CELF1, BCLAF3, CACUL1, SREK1, SLC60A2, XRN1, RP11-386I23.1, ANKRD36C, VPS13A, HIPK1, DDX6, AP000769.1, ZNF660, WDR33, ZC3H6, ZNF546, ZNF91, FAM117B, SYT2,
RP11-213G2.3, PAN3, NSD3, YTHDC2, DPH6, TET1, TMC2, MALT1, AKAP5, GAPVD1, FRYL, ARHGAP32, GPR18, AFF1, PIAS1, FNTA, INPP4A, TDRD3, ESR2, WDR27, PRDM5, NPAT, RAB11FIP1P1, TYW5, MTR

Transcription factor: RFX3 (regulatory factor X3)
